Organism: Xenopus tropicalis
Source: Alliance of Genome Resources disease annotations
Evidence codes: IEA electronic annotation

Associated genes (1):
- arf1 (ADP ribosylation factor 1): implicated via orthology, IEA based on ARF1 (Hsa)

Disease: periventricular nodular heterotopia 8
A periventricular nodular heterotopia characterized by abnormal neuronal migration during brain development, resulting in delayed psychomotor development that has material basis in heterozygous mutation in the ARF1 gene on chromosome 1q42.
Identifier: DOID:0061245
Synonyms: ARF1-RELATED +A174:D174CONDITION; ARF1-RELATED DISORDER; PVNH8
Parent terms: is a periventricular nodular heterotopia; is a autosomal recessive disease
